ubiquitin-dependent endocytosis
Xenopus tropicalis, Gene Ontology annotations

Endocytosis of a protein that requires the substrate to be modified by ubiquitination. Several plasma membrane proteins, including cell surface permeases and some receptors, are targeted for internalization by endocytosis, and are thereafter delivered to the vacuole or lysosome, where they are degraded.

Identifier: GO:0070086
Synonyms: ubiquitin-mediated endocytosis
Parent terms: is a endocytosis; is a protein transport; is a protein localization to organelle; is a establishment of protein localization to organelle
Aspect: biological process
Evidence codes: IBA biological aspect of ancestor

Genes annotated directly (1):
- neurl1b (neuralized E3 ubiquitin protein ligase 1B): involved in, IBA
